Relations of Homo sapiens VIL1 in MSigDB transcription factor motif sets, through Pathway Commons

VIL1 has its expression controlled by JUN; LHX3; MEIS1.